Molluscum contagiosum virus subtype 1 MC114R (gene: MC114R)
Homo sapiens, Enrichr library Virus-Host PPI P-HIPSTer 2020

Set type: human proteins that interact, or are predicted to interact, with a virus or viral protein
Resource: http://phipster.org/

Genes (9):
- YWHAH (tyrosine 3-monooxygenase/tryptophan 5-monooxygenase activation protein eta)
- YWHAG (tyrosine 3-monooxygenase/tryptophan 5-monooxygenase activation protein gamma)
- PTK2B (protein tyrosine kinase 2 beta)
- YWHAE (tyrosine 3-monooxygenase/tryptophan 5-monooxygenase activation protein epsilon)
- PTK2 (protein tyrosine kinase 2)
- YWHAQ (tyrosine 3-monooxygenase/tryptophan 5-monooxygenase activation protein theta)
- SFN (stratifin)
- YWHAB (tyrosine 3-monooxygenase/tryptophan 5-monooxygenase activation protein beta)
- YWHAZ (tyrosine 3-monooxygenase/tryptophan 5-monooxygenase activation protein zeta)
